GO term: peptidyl-lysine desuccinylation
Species: Rattus norvegicus
Database: Gene Ontology annotations
Description: The removal of a succinyl group (CO-CH2-CH2-CO) from a succinylated lysine residue in a peptide or protein.
Identifier: GO:0036049
Parent terms: is a peptidyl-lysine modification; is a protein desuccinylation
Aspect: biological process
Evidence codes: ISS sequence or structural similarity

Genes annotated directly (1):
- Sirt5 (sirtuin 5): involved in, ISS
